Organism: Rattus norvegicus
Source: Rat Genome Database disease ontology annotations
Evidence codes: ISO sequence orthology

Genes annotated directly (1):
- Map3k14 (mitogen-activated protein kinase kinase kinase 14): ISO from OMIM; ISO from ClinVar PMID:25741868

Disease: immunodeficiency 112
A T cell, B cell, and NK cell deficiency that is characterized by variable manifestations beginning in early childhood and that has material basis in homozygous mutation in the MAP3K14 gene on chromosome 17q21.
Identifier: DOID:0061079
Synonyms: IMD112
Parent terms: is a autosomal recessive disease; is a T cell, B cell, and NK cell deficiency
